Gene list: MAP2K1
Species: Homo sapiens
Database: Harmonizome dataset NURSA Protein-Protein Interactions
Description: mitogen-activated protein kinase kinase 1. The protein encoded by this gene is a member of the dual specificity protein kinase family, which acts as a mitogen-activated protein (MAP) kinase kinase. MAP kinases, also known as extracellular signal-regulated kinases (ERKs), act as an integration point for multiple biochemical signals. This protein kinase lies upstream of MAP kinases and stimulates the enzymatic activity of MAP kinases upon wide variety of extra- and intracellular signals. As an essential component of MAP kinase signal transduction pathway, this kinase is involved in many cellular processes such as proliferation, differentiation, transcription regulation and development. [provided by RefSeq, Jul 2008] (NCBI Entrez Gene Database, 5604)
Link: http://www.ncbi.nlm.nih.gov/gene/5604
Set type: interacting protein
Association: protein-protein associations by co-occurrence of proteins in complexes recovered using IP-MS
Measurement: protein complex by immuno-precipitation followed by mass spectrometry

Genes (3):
- MAP2K2 (mitogen-activated protein kinase kinase 2)
- VWA8 (von Willebrand factor A domain containing 8)
- JAKMIP3 (Janus kinase and microtubule interacting protein 3)
